# LRP12

Organism: Homo sapiens
Source: Enrichr library BioPlex 2017
Set type: proteins that physically interact with the named protein or belong to its complex
Resource: http://bioplex.hms.harvard.edu/

Genes (17):
- KIR3DL2 (killer cell immunoglobulin like receptor, three Ig domains and long cytoplasmic tail 2)
- SCNN1D (sodium channel epithelial 1 subunit delta)
- SPINT2 (serine peptidase inhibitor, Kunitz type 2)
- KLRA1P (killer cell lectin like receptor A1, pseudogene)
- GLRA2 (glycine receptor alpha 2)
- DEFA1 (defensin alpha 1)
- PSG1 (pregnancy specific beta-1-glycoprotein 1)
- ADAM33 (ADAM metallopeptidase domain 33)
- MPPE1 (metallophosphoesterase 1)
- TMED6 (transmembrane p24 trafficking protein 6)
- IL17RC (interleukin 17 receptor C)
- ASIC4 (acid sensing ion channel subunit family member 4)
- MRAP2 (melanocortin 2 receptor accessory protein 2)
- ZNRF4 (zinc and ring finger 4)
- ENTREP3 (endosomal transmembrane epsin interactor 3)
- HTR3A (5-hydroxytryptamine receptor 3A)
- TCTN2 (tectonic family member 2)
